Organism: Homo sapiens
Source: miEAA, miRPathDB GO Biological process mature

microRNAs (1):
- hsa-miR-144-3p

microRNA set: negative regulation of transcription elongation from RNA polymerase II promoter
